# sensory axonal neuropathy

Organism: Homo sapiens
Source: Harmonizome dataset HPO Gene-Disease Associations
Set type: phenotype
Association: gene-phenotype associations by mapping disease genes to disease phenotypes
Measurement: association by data aggregation

An axonal neuropathy of peripheral sensory nerves. (Human Phenotype Ontology, HP_0003390)

Genes (8):
ATL3 FGF14 GAN GJC2 HINT1 POLG PRICKLE1 TWNK

Link: http://compbio.charite.de/hpoweb/showterm?id=HP:0003390
